Organism: Homo sapiens
Source: MSigDB 2026.2.Hs, GO biological process

Members (6):
- RHOA (ras homolog family member A)
- UCN (urocortin)
- DEPTOR (DEP domain containing MTOR interacting protein)
- CAV3 (caveolin 3)
- AKT1S1 (AKT1 substrate 1)
- PTEN (phosphatase and tensin homolog)

Set: GOBP_NEGATIVE_REGULATION_OF_CELL_SIZE
negative regulation of cell size
Exact source: GO:0045792
